# mmu-miR-542-5p

Organism: Mus musculus
Source: DIANA-TarBase v9

Targets supported by HITS-CLIP (599):
1110002E22Rik, Aak1, Aars1, Abhd12, Abhd17b, Abhd2, Abi1, Abl2, Abr, Adam19, Adamts6, Adcy6, Adcy7, Adgrl2, Adipor2, Adrb2, Agap1, Ahcyl1, Ahnak, Akap6, Akap9, Akirin2, Aldh18a1, Alkbh5, Amer1,
Angptl2, Ankhd1, Ankrd1, Ankrd11, Ankrd28, Ap2a2, Ap5z1, Apbb1, Apc, Api5, Arel1, Arf3, Arfgef1, Arfgef2, Arhgap42, Arhgap5, Arhgef7, Arpc5, Arpp21, Ash1l, Atn1, Atp2a2, Atp5f1a, Atp5f1b, Atp6v1b2,
Atxn2l, Axin1, Azin1, Bag6, Baz1b, Baz2a, Baz2b, Bbx, Bckdk, Bdnf, Bgn, Birc6, Bltp1, Bptf, Brd4, C1galt1, Cabcoco1, Cacna2d1, Cald1, Camta1, Capn2, Casq2, Cavin3, Cblb, Cbx6,
Ccdc6, Cct2, Cct7, Cd164, Cd200, Cdc50a, Cdc5l, Cdc73, Cdk11b, Cdk13, Cdk6, Cdk7, Cdon, Cebpz, Celf1, Champ1, Chd3, Chd7, Ckb, Clint1, Clip1, Cobl, Col12a1, Col1a1, Col1a2,
Col3a1, Col5a1, Col5a3, Col6a1, Col6a2, Colgalt1, Copa, Copg1, Copz1, Coq8a, Coro1c, Coxfa4, Cpeb4, Crip2, Crk, Crybg1, Csde1, Cstf2, Ctnnb1, Ctnnbip1, Ctsa, Cul3, Cyfip1, Cyth1, Dab2ip,
Dcp1a, Dcp2, Dctn1, Dcun1d4, Ddx24, Ddx50, Dgkz, Dhcr24, Dicer1, Dip2c, Dlc1, Dmtf1, Dnmt1, Dpysl2, Dr1, Dst, Dstyk, Dusp7, Dusp8, E2f3, Efr3a, Ehd4, Eif2s3x, Eif4a2, Eif4h,
Elovl5, Ep400, Erbin, Erc1, Ero1a, Ets2, Faf2, Fam13b, Fam20b, Fam98a, Fbln2, Fbxo11, Fbxo32, Fermt2, Fgfr1, Filip1, Filip1l, Fktn, Flna, Flnb, Flnc, Flot2, Fn1, Fndc1, Foxk1,
Foxk2, Foxo1, Fryl, Fsd1l, Fto, Furin, Fut8, Fyn, Fzd1, Gapvd1, Gas2l1, Gatad2b, Gda, Gdi1, Gfm2, Glo1, Glyr1, Gmpr, Gnai3, Gnaq, Golga1, Golga3, Gpam, Gpatch2, Gphn,
Gprc5c, Grk2, Grn, Grsf1, Grtp1, Gse1, Gstm1, H3c4, Hacd3, Hcfc1, Hcn2, Hdac2, Heatr3, Higd1a, Hip1, Hipk1, Hipk2, Hmbox1, Hmbs, Hmgcr, Hmgcs1, Hoxa7, Hoxc10, Hoxc4, Hspa4,
Hspa5, Hspb8, Hspg2, Huwe1, Hycc1, Ice1, Id2, Id3, Ier5l, Igdcc4, Igfn1, Igsf3, Ino80e, Insig1, Insr, Ints8, Ip6k2, Ipo8, Irs1, Itgav, Itsn2, Jarid2, Kat14, Kdm5b, Kdm5c,
Kdm6a, Kdm7a, Kif1c, Klf10, Klf5, Klhl12, Klhl13, Kmt2a, Kmt2d, Lamb1, Lamc1, Larp1, Lats2, Lcor, Ldah, Lifr, Limk2, Lin7c, Lmo7, Lpin1, Lpl, Lrig3, Lrp1, Lrpprc, Lrrc42,
Lrrc58, Lzts2, Macf1, Man2a1, Map4k4, Mapk14, Mapk6, Mapre1, Mapre3, Marchf7, Matr3, Mbnl1, Mcm3ap, Mdh1, Mecp2, Med1, Mef2d, Mgat3, Mia3, Mical2, Mink1, Mmp2, Mob1b, Mon2, Mrpl10,
Mrpl43, Msl1, Msl3, Mtf1, Mtmr6, Mxra7, Myc, Myh1, Myh10, Myh4, Myl12a, Myo5a, Myo9b, Myof, Myom2, N4bp2l2, Naa15, Naa25, Nav2, Nbeal1, Nbr1, Ncam1, Ncbp3, Nceh1, Ncor2,
Ndfip1, Ndufa11, Neb, Nedd9, Nek1, Nek7, Nid2, Nipbl, Nmrk2, Nol8, Nop53, Notch2, Nr1d1, Nras, Nsd1, Nsd3, Nudt12, Nufip2, Ociad1, Opa1, P4ha1, Pacs2, Pacsin2, Pals1, Parn,
Pcdh1, Pcdhgc3, Pcdhgc5, Pcolce, Pdcd4, Pde2a, Pde4d, Pdgfrb, Pdia5, Pdlim3, Peak1, Peg10, Peg3, Pigp, Pigs, Pik3r3, Pikfyve, Pim1, Pim3, Pip4p2, Pkdcc, Pla2g12a, Plcg1, Plec, Plekhg5,
Plekhm3, Plk2, Pls3, Poglut1, Pomgnt1, Postn, Ppfibp1, Ppp1r13b, Ppp1r9b, Ppp2r1a, Ppp3cb, Ppp4c, Prep, Prkar1a, Prkar2a, Prmt1, Prpf40a, Prpf8, Prr12, Prrc2a, Prrc2c, Psap, Psen2, Psme3, Psme4,
Ptar1, Ptpn14, Ptpn3, Ptprs, Pum1, Pxdn, Pxn, R3hdm1, Rab1b, Rab3gap2, Rab7, Rab8a, Rabep1, Rabgef1, Rack1, Rai1, Rai14, Rangap1, Rb1, Rbbp7, Rbbp8, Rbm12, Rbm18, Rbm20, Rbm25,
Rbm33, Rbpms2, Rc3h2, Rcc2, Retreg3, Rev1, Rex1bd, Rhobtb1, Rmnd5b, Rnf10, Rnf139, Rnf150, Rock1, Rock2, Rplp1, Rps6kb1, Rsf1, Rtn4, Ryr1, Sae1, Safb, Samd4b, Samd8, Sbf1, Sco2,
Scrib, Sec24a, Sema4c, Senp2, Serinc3, Sgca, Sh2b1, Shb, Shisa2, Sik2, Sik3, Sirt1, Skap2, Slc1a4, Slc20a2, Slc2a1, Slc38a6, Slc38a7, Slc44a2, Slc45a4, Slc4a1ap, Slc6a6, Slc9a1, Slk, Smap2,
Smg6, Smurf2, Snrpa, Snw1, Snx13, Snx18, Socs5, Socs7, Sorbs1, Sox4, Sp1, Spart, Spcs2, Sppl3, Spred1, Sptlc2, Srek1, Sri, Srp72, Srpk2, Ssb, Stac2, Stard13, Stard4, Stard7,
Steap2, Stip1, Stoml2, Strn3, Stub1, Supt5, Svil, Synpo, Synpo2l, Syvn1, Tab2, Tanc1, Tbx1, Tcaf1, Tent4b, Tesc, Tet3, Tgfbr1, Thbs1, Tln1, Tln2, Tmbim4, Tmem175, Tmem183a, Tmem87a,
Tmpo, Tnni1, Tns2, Tob2, Top2a, Tor3a, Tpp2, Traf6, Tram1, Trappc10, Trappc4, Trim41, Trmt1, Trrap, Tsku, Tsn, Ttn, Tubb5, Twf2, Txndc5, Txnip, Tymp, Ube2b, Ube2m, Ubqln1,
Ubr2, Ubr3, Ubr4, Ubr5, Ufsp2, Unc5b, Usp21, Usp34, Usp7, Usp9x, Utrn, Vamp2, Vapa, Vcan, Vcl, Vcpip1, Vim, Virma, Vps13c, Wac, Wbp1l, Wdr26, Wdr48, Wipi1, Xpo5,
Yeats4, Ylpm1, Ythdf1, Ywhae, Zbed6, Zbtb18, Zbtb4, Zc3h7b, Zfhx3, Zfhx4, Zfp217, Zfp319, Zfp36l1, Zfp451, Zfp462, Zfp608, Zfp609, Zfp687, Zfp827, Zfp871, Zfr, Zim1, Zkscan8, Zmpste24
